Set: MPS I - Hurler syndrome
Species: Homo sapiens
Database: Harmonizome dataset Reactome Pathways 2014
Set type: pathway

Genes (121):
ABCC5, ACAN, AGRN, ARSB, B3GALT6, B3GAT1, B3GAT2, B3GAT3, B3GNT1, B3GNT2, B3GNT3, B3GNT4, B3GNT7, B4GALT1, B4GALT2, B4GALT3, B4GALT4, B4GALT5, B4GALT6, B4GALT7, BCAN, BGN, CD44, CHP1, CHPF,
CHPF2, CHST1, CHST11, CHST12, CHST13, CHST14, CHST15, CHST2, CHST3, CHST5, CHST6, CHST7, CHST9, CHSY1, CHSY3, CSGALNACT1, CSGALNACT2, CSPG4, CSPG5, DCN, DSE, DSEL, EXT1, EXT2, FMOD,
GLB1, GLB1L, GLCE, GNS, GPC1, GPC2, GPC3, GPC4, GPC5, GPC6, GUSB, GXYLT1, GXYLT2, HAS1, HAS2, HAS3, HEXA, HEXB, HMMR, HPSE, HPSE2, HS2ST1, HS3ST1, HS3ST2, HS3ST3A1,
HS3ST3B1, HS3ST4, HS3ST5, HS3ST6, HS6ST1, HS6ST2, HS6ST3, HSPG2, HYAL1, HYAL2, HYAL3, IDS, IDUA, KERA, LUM, LYVE1, NAGLU, NCAN, NDST1, NDST2, NDST3, NDST4, OGN, OMD, PAPSS1,
PAPSS2, PRELP, SDC1, SDC2, SDC3, SDC4, SGSH, SLC26A1, SLC26A2, SLC35B2, SLC35B3, SLC35D2, SLC9A1, ST3GAL1, ST3GAL2, ST3GAL3, ST3GAL4, ST3GAL6, STAB2, UST, VCAN
